Organism: Xenopus tropicalis
Source: Gene Ontology annotations
Aspect: biological process
Evidence codes: ISS sequence or structural similarity

Genes annotated directly (1):
- mfsd2b (major facilitator superfamily domain-containing protein 2b): acts upstream of or within, ISS

GO term: positive regulation of platelet aggregation
Any process that activates or increases the frequency, rate or extent of platelet aggregation. Platelet aggregation is the adhesion of one platelet to one or more other platelets via adhesion molecules.
Identifier: GO:1901731
Synonyms: positive regulation of blood platelet aggregation; up regulation of blood platelet aggregation; up regulation of platelet aggregation; up-regulation of blood platelet aggregation; up-regulation of platelet aggregation; upregulation of blood platelet aggregation
Parent terms: is a positive regulation of homotypic cell-cell adhesion; is a regulation of platelet aggregation
Regulates: positively regulates platelet aggregation
